Deletion 5q35 ORPHA:1627
Homo sapiens, Enrichr library Orphanet Augmented 2021

Set type: genes associated with a disease
Resource: http://www.orphadata.org/

Genes (102):
ADAMTS20, ALMS1, ALX4, ANAPC1, ASPM, BAZ1B, BCOR, BRCA1, BRIP1, CAD, CASP8AP2, CBX5, CENPF, CENPI, CHD4, CHML, CKAP5, DEPDC1, DFFA, DNA2, DNMT1, DYNC2H1, ERCC6L, FANCM, FOXD3,
FOXM1, FUBP1, GJC1, GMPS, GREB1L, GTF3C4, HAND1, HEATR1, HELLS, HERC2, HNRNPU, HSPA4, HUWE1, ICE1, INCENP, IPO9, IRS4, KDM3B, KIF11, KIF14, KIF23, KIF26A, KNTC1, LIN9, MCM10,
MCM8, MDN1, MED1, MSH2, MSH6, MTOR, MTR, NCAPD2, NCAPD3, NKX2-5, NSD1, NSD2, NUP133, NUP155, NUP205, PABPC4L, PARP1, PFAS, PHF21B, PHF6, POLA1, POLE, POLQ, POLR1A, PRC1,
PRKDC, PTPN11, QRFPR, QSER1, RANBP17, RIF1, SACS, SCN5A, SKP2, SMARCC1, SMC1A, SMC4, SUSD5, TASOR2, TBX20, TCOF1, TET1, TICRR, TOPBP1, TRRAP, TTF2, USP9X, UTP20, XPO1, XRCC2,
ZMYM4, ZNF286A
